# Hepatic hemophagocytosis

Organism: Homo sapiens
Source: Human Phenotype Ontology gene annotations

Phagocytosis of erythrocytes, lymphocytes or other hematopoietic precursors by histiocytes or macrophages observed in the liver.

Genes with this phenotype in their diseases (1):
- CBLB (Cbl proto-oncogene B): autoimmune disease, multisystem, infantile-onset, 3 (OMIM:620430, 1/3)

Identifier: HP:0034797
Parent terms: is a Hemophagocytosis
